Organism: Homo sapiens
Source: Harmonizome dataset GeneSigDB Published Gene Signatures
Set type: PubMedID
Association: gene-PubMedID associations by PubMedID of publication reporting gene signature
Measurement: association by data aggregation

Genes (39):
ACTL6B, AIFM3, AURKA, BIRC5, CCNA2, CCNB1, CCNB2, CDC25C, CDK5R1, CELF4, CELF5, CNTN2, CPEB4, CYFIP2, DCX, DLGAP5, DPYSL3, EFNB2, ELAVL4, FBXO7, GPRIN3, HMMR, HRK, KLF12, KLF7,
L1CAM, MAPK10, NEUROD1, NHLH1, NOTCH2, NRCAM, PAK1, PLK1, SCRT2, SEMA6A, SH3KBP1, TLE2, UBE2C, ZFPM2

Set: 19185848-Table1
Study: PMID:19185848
Link: http://genesigdb.org/genesigdb/signaturedetail.jsp?signatureId=19185848-Table1
